Norovirus Hu/Norwalk/10247/2009/VNM capsid protein VP1 (gene: VP1)
Homo sapiens, Enrichr library Virus-Host PPI P-HIPSTer 2020

Set type: human proteins that interact, or are predicted to interact, with a virus or viral protein
Resource: http://phipster.org/

Genes (52):
RELA, YWHAG, LGALS1, B2M, EGFR, MSN, HLA-A, CD8A, YWHAQ, SFN, PIK3R1, NPM1, IGSF8, EZR, YWHAE, TERF2, AP2A1, YWHAZ, CSNK2A1, ITGA4, CTNNB1, BRCA1, ENO1, YWHAB, HSPA5,
ERBB2, THBS1, STAT3, SUMO1, FN1, TRIM21, EP300, UBC, PSMB6, YWHAH, TERF1, TARS1, TRIB3, UBD, SQSTM1, GRK2, SUMO2, APP, NFKB1, ATM, STAT1, SRC, GRB2, CDK2, ERBB3,
PSMB9, VCAM1
